Disease: King Denborough syndrome
Species: Danio rerio
Database: Alliance of Genome Resources disease annotations
Description: A myopathy that is characterized by distinctive facies, ptosis, downslanted palpebral fissures, widely spaced eyes, epicanthal folds, low-set ears, malar hypoplasia, micrognathia, high-arched palate, clinodactyly, single palmar crease, pectus excavatum, winging of the scapulae, lumbar lordosis, and mild thoracic scoliosis. Pathogenic variants in RYR1 have been found in some individuals with King-Denborough syndrome.
Identifier: DOID:0080990
Synonyms: Anesthetic-induced malignant hyperpyrexia in children; King syndrome
Parent terms: is a autosomal dominant disease; is a syndrome; is a myopathy; is a malignant hyperthermia
Evidence codes: IEA electronic annotation

Associated genes (2):
- ryr1a (ryanodine receptor 1a (skeletal)): implicated via orthology, IEA based on RYR1 (Hsa)
- ryr1b (ryanodine receptor 1b (skeletal)): implicated via orthology, IEA based on RYR1 (Hsa)
